GO term: AMP transport
Species: Gallus gallus
Database: Gene Ontology annotations
Description: The directed movement of AMP, adenosine monophosphate, into, out of or within a cell, or between cells, by means of some agent such as a transporter or pore.
Identifier: GO:0080121
Synonyms: adenosine monophosphate transport
Parent terms: is a purine ribonucleotide transport; is a adenine nucleotide transport
Aspect: biological process
Evidence codes: IEA electronic annotation

Genes annotated directly (2):
- SLC25A42 (solute carrier family 25 member 42): involved in, IEA
- SLC25A17 (solute carrier family 25 member 17): involved in, IEA
